GO term: primary miRNA binding
Species: Arabidopsis thaliana
Database: Gene Ontology annotations
Description: Binding to a primary microRNA (pri-miRNA) transcript, an RNA molecule that is processed into a short hairpin-shaped structure called a pre-miRNA and finally into a functional miRNA. Both double-stranded and single-stranded regions of a pri-miRNA are required for binding.
Identifier: GO:0070878
Synonyms: pri-miRNA binding; primary microRNA binding
Parent terms: is a RNA binding
Aspect: molecular function
Evidence codes: IDA direct assay

Genes annotated directly (3):
- AT3G06670 (binding protein): enables, IDA PMID:28586645
- RCF3 (RNA-binding KH domain-containing protein): enables, IDA PMID:26227967
- TGH (SWAP (Suppressor-of-White-APricot)/surp domain-containing protein): enables, IDA PMID:22802657
